Organism: Rattus norvegicus
Source: Rat Genome Database disease ontology annotations
Evidence codes: IAGP association of genotype and phenotype; IEP expression pattern; ISO sequence orthology; ISS sequence or structural similarity

Genes annotated directly (24):
- Cdkn1b (cyclin-dependent kinase inhibitor 1B): IAGP PMID:12036912
- Cdkn1b<we>: IAGP PMID:12036912
- Chga (chromogranin A): ISO from CTD PMID:11116123 | disease progression, ISO PMID:2189303
- Comt (catechol-O-methyltransferase): ISO from CTD PMID:22569243
- Dbh (dopamine beta-hydroxylase): ISO from CTD PMID:22569243
- Ddc (dopa decarboxylase): ISO from CTD PMID:22569243
- Dmbt1 (deleted in malignant brain tumors 1): IEP PMID:17102098
- Epas1 (endothelial PAS domain protein 1): ISO from ClinVar PMID:22931260
- Gdnf (glial cell derived neurotrophic factor): ISO from CTD PMID:9215674
- Hsd17b10 (hydroxysteroid (17-beta) dehydrogenase 10): ISO PMID:25879199
- Kif1b (kinesin family member 1B): ISO from CTD; ISO from ClinVar PMID:18334619
- Kmt2d (lysine methyltransferase 2D): ISO from ClinVar PMID:18414213
- L1cam (L1 cell adhesion molecule): ISO PMID:20937862
- Maoa (monoamine oxidase A): ISO from CTD PMID:22569243
- Maob (monoamine oxidase B): ISO from CTD PMID:22569243
- Max (MYC associated transcriptional regulator X): ISO from OMIM; ISO from ClinVar PMID:1459463; ISO from CTD PMID:21685915
- Nf1 (neurofibromin 1): ISO from CTD PMID:11151443
- Ret (ret proto-oncogene): IEP PMID:18317952; ISO from OMIM; ISO from ClinVar PMID:10076558; 6 more
- Sdha (succinate dehydrogenase complex flavoprotein subunit A): ISO from ClinVar PMID:16199547
- Sdhb (succinate dehydrogenase complex iron sulfur subunit B): ISO from ClinVar PMID:11404820; ISO PMID:11404820
- Sdhd (succinate dehydrogenase complex subunit D): ISO from ClinVar PMID:11343322
- Th (tyrosine hydroxylase): ISO from CTD PMID:22569243
- Tmem127 (transmembrane protein 127): ISO from ClinVar PMID:17576681; ISO from CTD PMID:20154675 | susceptibility, ISO from OMIM
- Vhl (von Hippel-Lindau tumor suppressor): ISO from OMIM; ISO from ClinVar PMID:10102622; ISO PMID:12500216; 1 more

Further genes annotated to more specific terms (70):
- Naip6 (NLR family, apoptosis inhibitory protein 6)
- Gmpr (guanosine monophosphate reductase)
- Dlst (dihydrolipoamide S-succinyltransferase)
- Tfr2 (transferrin receptor 2)
- Vsig4 (V-set and immunoglobulin domain containing 4)
- Ide (insulin degrading enzyme)
- Birc2 (baculoviral IAP repeat-containing 2)
- Tsga10 (testis specific 10)
- Xpot (exportin for tRNA)
- Nsmce4a (NSE4A component of SMC5/6 complex)
- Mir34b (microRNA 34b)
- Pcyox1 (prenylcysteine oxidase 1)
- Cdk5rap3 (CDK5 regulatory subunit associated protein 3)
- Riox2 (ribosomal oxygenase 2)
- Pou2f1 (POU class 2 homeobox 1)
- Cdc27 (cell division cycle 27)
- Ptprd (protein tyrosine phosphatase, receptor type, D)
- Enox2 (ecto-NOX disulfide-thiol exchanger 2)
- Rars2 (arginyl-tRNA synthetase 2, mitochondrial)
- Hsp90aa1 (heat shock protein 90 alpha family class A member 1)
- Zmynd11 (zinc finger, MYND-type containing 11)
- Hes1 (hes family bHLH transcription factor 1)
- Tmem208 (transmembrane protein 208)
- Rsrc2 (arginine and serine rich coiled-coil 2)
- Mtm1 (myotubularin 1)
- Riok1 (RIO kinase 1)
- B9d1 (B9 domain containing 1)
- Sdhc (succinate dehydrogenase complex subunit C)
- Mier2 (MIER family member 2)
- Cstf1 (cleavage stimulation factor subunit 1)
- Coa8 (cytochrome c oxidase assembly factor 8)
- Bap1 (BRCA1 associated deubiquitinase 1)
- Samd15 (sterile alpha motif domain containing 15)
- Pex3 (peroxisomal biogenesis factor 3)
- Csde1 (cold shock domain containing E1)
- Ccdc30 (coiled-coil domain containing 30)
- Prkar1a (protein kinase cAMP-dependent type I regulatory subunit alpha)
- Phc3 (polyhomeotic homolog 3)
- Pilral1 (paired immunoglobin-like type 2 receptor alpha like 1)
- Stk40 (serine/threonine kinase 40)
- Cox15 (cytochrome c oxidase assembly factor COX15)
- Als2 (alsin Rho guanine nucleotide exchange factor ALS2)
- Eif3e (eukaryotic translation initiation factor 3 subunit E)
- Cacna1d (calcium voltage-gated channel subunit alpha1 D)
- Sdhaf2 (succinate dehydrogenase complex assembly factor 2)
- Vezt (vezatin, adherens junctions transmembrane protein)
- Trim31 (tripartite motif-containing 31)
- Ddx19a (DEAD-box helicase 19A)
- Vegfa (vascular endothelial growth factor A)
- Fem1b (fem-1 homolog B)
- Sirt6 (sirtuin 6)
- Ptk6 (protein tyrosine kinase 6)
- Tp53bp1 (tumor protein p53 binding protein 1)
- Ganab (glucosidase II alpha subunit)
- Afg3l2 (AFG3 like matrix AAA peptidase subunit 2)
- Pip4k2b (phosphatidylinositol-5-phosphate 4-kinase type 2 beta)
- Psme4 (proteasome activator subunit 4)
- Malt1 (MALT1 paracaspase)
- Tsga13 (testis specific, 13)
- Srebf2 (sterol regulatory element binding transcription factor 2)
- Cartpt (CART prepropeptide)
- Slc25a11 (solute carrier family 25 member 11)
- Cdk5rap2 (CDK5 regulatory subunit associated protein 2)
- Apeh (acylaminoacyl-peptide hydrolase)
- Lipj (lipase family member J)
- C8h11orf52 (similar to human chromosome 11 open reading frame 52)
- Sstr2 (somatostatin receptor 2)
- Usp9x (ubiquitin specific peptidase 9, X-linked)
- Mir34c (microRNA 34c)
- Pik3c2a (phosphatidylinositol-4-phosphate 3-kinase, catalytic subunit type 2 alpha)

Disease: pheochromocytoma
An endocrine organ benign neoplasm that arises within the adrenal medulla, releasing epinephrines and norepinephrines hormones that cause either episodic or persistent high blood pressure.
Identifier: DOID:0050771
Synonyms: phaeochromocytoma; pheochromocytomas
Parent terms: is a endocrine organ benign neoplasm
Child terms with annotated genes: paraganglioma (79)
